Gene list: TCN1
Species: Homo sapiens
Database: Harmonizome dataset Pathway Commons Protein-Protein Interactions
Description: transcobalamin I (vitamin B12 binding protein, R binder family). This gene encodes a member of the vitamin B12-binding protein family. This family of proteins, alternatively referred to as R binders, is expressed in various tissues and secretions. This protein is a major constituent of secondary granules in neutrophils and facilitates the transport of cobalamin into cells. [provided by RefSeq, Jul 2008] (NCBI Entrez Gene Database, 6947)
Link: http://www.ncbi.nlm.nih.gov/gene/6947
Set type: interacting protein
Association: protein-protein associations from low-throughput or high-throughput protein-protein interaction data
Measurement: association by data aggregation

Genes (8):
ABCC1, AZGP1, BPIFA1, BPIFB1, CBL, IKBIP, LTF, WFDC2
